Organism: Homo sapiens
Source: Enrichr library Rummagene transcription factors
Set type: gene sets mined from supplementary tables of open-access papers
Resource: https://rummagene.com/

Genes (19):
- AKR1A1 (aldo-keto reductase family 1 member A1)
- ARHGAP24 (Rho GTPase activating protein 24)
- HEMK2 (HemK methyltransferase 2, ETF1 glutamine and histone H4 lysine)
- CDK6 (cyclin dependent kinase 6)
- FAM174B (family with sequence similarity 174 member B)
- PKN2 (protein kinase N2)
- RIN3 (Ras and Rab interactor 3)
- MSRA (methionine sulfoxide reductase A)
- GTF2B (general transcription factor IIB)
- TGFB2 (transforming growth factor beta 2)
- LDAH (lipid droplet associated hydrolase)
- SNTG1 (syntrophin gamma 1)
- STAM2 (signal transducing adaptor molecule 2)
- GNAO1 (G protein subunit alpha o1)
- ZNF618 (zinc finger protein 618)
- OSR1 (odd-skipped related transcription factor 1)
- HSPA4 (heat shock protein family A (Hsp70) member 4)
- S1PR2 (sphingosine-1-phosphate receptor 2)
- ACTA2 (actin alpha 2, smooth muscle)

Gene list: PMC7893038-41598 2021 83450 MOESM3 ESM.xlsx-DBP Traj TRANS-GENE DBP
Study: PMC7893038
